cell cycle comprising mitosis without cytokinesis
Macaca mulatta, Gene Ontology annotations

A mitotic cell cycle in which mitosis is completed but cytokinesis does not occur, resulting in a cell containing multiple nuclei each with a chromosomal complement of the original ploidy (usually 2N).

Identifier: GO:0033301
Parent terms: is a mitotic cell cycle
Aspect: biological process
Evidence codes: IEA electronic annotation

Genes annotated directly (1):
- E2F8 (E2F transcription factor 8): involved in, IEA
